Gene list: SW1417
Species: Homo sapiens
Database: Harmonizome dataset COSMIC Cell Line Gene CNV Profiles
Set type: cell line
Association: gene-cell line associations by copy number variation of gene across cell lines
Measurement: copy number variation by microarray

Low copy number (6):
- PIK3R1 (phosphoinositide-3-kinase regulatory subunit 1)
- LINC00290 (long independently transcribed non-coding RNA 290)
- REST (RE1 silencing transcription factor)
- AMY2A (amylase alpha 2A)
- AMY1A (amylase alpha 1A)
- FFAR3 (free fatty acid receptor 3)
